phosphatidylglycerol catabolic process
Rattus norvegicus, Gene Ontology annotations

The chemical reactions and pathways resulting in the breakdown of phosphatidylglycerols, any of a class of glycerophospholipids in which the phosphatidyl group is esterified to the hydroxyl group of glycerol.

Identifier: GO:0034478
Synonyms: phosphatidylglycerol breakdown; phosphatidylglycerol catabolism; phosphatidylglycerol degradation
Parent terms: is a phosphatidylglycerol metabolic process; is a glycerophospholipid catabolic process
Aspect: biological process
Evidence codes: IDA direct assay; ISO sequence orthology; ISS sequence or structural similarity

Genes annotated directly (2):
- Plb1 (phospholipase B1): involved in, IDA PMID:9442064
- Pla2g4a (phospholipase A2 group 4A): involved in, ISS; ISO
